Gene list: akt3
Organism: Homo sapiens
Source: Harmonizome dataset GeneRIF Biological Term Annotations
Set type: biological term
Association: gene-biological term associations from literature-supported statements describing functions of genes
Measurement: association by literature curation
v-akt murine thymoma viral oncogene homolog 3. The protein encoded by this gene is a member of the AKT, also called PKB, serine/threonine protein kinase family. AKT kinases are known to be regulators of cell signaling in response to insulin and growth factors. They are involved in a wide variety of biological processes including cell proliferation, differentiation, apoptosis, tumorigenesis, as well as glycogen synthesis and glucose uptake. This kinase has been shown to be stimulated by platelet-derived growth factor (PDGF), insulin, and insulin-like growth factor 1 (IGF1). Alternatively splice transcript variants encoding distinct isoforms have been described. [provided by RefSeq, Jul 2008] (NCBI Entrez Gene Database, 10000)

Genes (31):
- AGO2 (argonaute RISC catalytic component 2)
- AKT1 (AKT serine/threonine kinase 1)
- AKT2 (AKT serine/threonine kinase 2)
- AKT3 (AKT serine/threonine kinase 3)
- ALS2 (alsin Rho guanine nucleotide exchange factor ALS2)
- ANGPTL4 (angiopoietin like 4)
- BRAF (B-Raf proto-oncogene, serine/threonine kinase)
- CDKN1A (cyclin dependent kinase inhibitor 1A)
- ESR1 (estrogen receptor 1)
- FOSL1 (FOS like 1, AP-1 transcription factor subunit)
- GNAQ (G protein subunit alpha q)
- IWS1 (interacts with SUPT6H, CTD assembly factor 1)
- MIR145 (microRNA 145)
- MIR15A (microRNA 15a)
- MIR16-1 (microRNA 16-1)
- MIR489 (microRNA 489)
- MIR519D (microRNA 519d)
- MTOR (mechanistic target of rapamycin kinase)
- NOS3 (nitric oxide synthase 3)
- PDPK1 (3-phosphoinositide dependent protein kinase 1)
- PGR (progesterone receptor)
- PIK3CA (phosphatidylinositol-4,5-bisphosphate 3-kinase catalytic subunit alpha)
- PIK3R1 (phosphoinositide-3-kinase regulatory subunit 1)
- PIK3R2 (phosphoinositide-3-kinase regulatory subunit 2)
- PTEN (phosphatase and tensin homolog)
- RAC1 (Rac family small GTPase 1)
- S1PR3 (sphingosine-1-phosphate receptor 3)
- SOD1 (superoxide dismutase 1)
- TIMP2 (TIMP metallopeptidase inhibitor 2)
- TP53 (tumor protein p53)
- VEGFA (vascular endothelial growth factor A)
